GO term: succinate transmembrane transport
Species: Homo sapiens
Database: Gene Ontology annotations
Description: The process in which succinate is transported across a membrane.
Identifier: GO:0071422
Synonyms: succinate membrane transport; transmembrane succinate transport
Parent terms: is a succinate transport; is a carboxylic acid transmembrane transport
Aspect: biological process
Evidence codes: IBA biological aspect of ancestor; IDA direct assay; IEA electronic annotation; TAS traceable author statement

Genes annotated directly (6):
- SLC13A2 (solute carrier family 13 member 2): involved in, IDA PMID:10894787; IDA (has target start location external side of plasma membrane; has target end location cytoplasmic side of plasma membrane) PMID:26176240; IBA; IEA
- SLC13A3 (solute carrier family 13 member 3): involved in, IDA (has target start location external side of plasma membrane; has target end location cytoplasmic side of plasma membrane) PMID:10992006; TAS (has target start location external side of plasma membrane; has target end location cytoplasmic side of plasma membrane; occurs in astrocyte of the cerebral cortex) PMID:10992006; IDA (has target start location external side of plasma membrane; has target end location cytoplasmic side of plasma membrane) PMID:21264516; IDA (has target start location external side of plasma membrane; has target end location cytoplasmic side of plasma membrane) PMID:24247155; 3 more
- SLC13A5 (solute carrier family 13 member 5): involved in, IEA
- SLC16A1 (solute carrier family 16 member 1): involved in, IDA PMID:32946811
- SLC25A1 (solute carrier family 25 member 1): involved in, IEA
- SLC25A10 (solute carrier family 25 member 10): involved in, IBA
